Organism: Mus musculus (genes given as human orthologs)
Source: Harmonizome dataset WikiPathways Pathways 2014
Set type: pathway

Genes (8):
- CD40 (CD40 molecule)
- CHUK (component of inhibitor of nuclear factor kappa B kinase complex)
- EPHB2 (EPH receptor B2)
- ERBIN (erbb2 interacting protein)
- IKBKB (inhibitor of nuclear factor kappa B kinase subunit beta)
- IKBKG (inhibitor of nuclear factor kappa B kinase regulatory subunit gamma)
- MAPK8 (mitogen-activated protein kinase 8)
- RELA (RELA proto-oncogene, NF-kB subunit)

Gene list: NLR Proteins(Mus musculus)
Link: http://www.wikipathways.org/instance/WP1256_r71759
